Cell type: Natural killer cell, Meninge
Species: Mus musculus
Database: CellMarker 2.0
Cell Ontology: CL:0000623
Papers: Bcl6 controls meningeal Th17-B cell interaction in murine neuroinflammation. Proceedings of the National Academy of Sciences of the United States of America 2021 (PMID 34479995)
Tissue: Meninge
Condition: normal

Marker genes (3):
- Gzma (granzyme A): experiment (PMID 34479995)
- Nkg7 (natural killer cell group 7 sequence): experiment (PMID 34479995)
- Prf1 (perforin 1 (pore forming protein)): experiment (PMID 34479995)
